Organism: Rattus norvegicus
Source: Gene Ontology annotations
Aspect: molecular function
Evidence codes: IBA biological aspect of ancestor; IEA electronic annotation; ISO sequence orthology

Genes annotated directly (1):
- Ugt3a1 (UDP glycosyltransferase family 3 member A1): enables, IEA; ISO

Genes annotated directly: enables, IBA (5):
- B3galnt2 (beta-1,3-N-acetylgalactosaminyltransferase 2)
- B3gnt7 (UDP-GlcNAc:betaGal beta-1,3-N-acetylglucosaminyltransferase 7)
- B3gnt6 (UDP-GlcNAc:betaGal beta-1,3-N-acetylglucosaminyltransferase 6)
- B3gnt8 (UDP-GlcNAc:betaGal beta-1,3-N-acetylglucosaminyltransferase 8)
- B3gnt9 (UDP-GlcNAc:betaGal beta-1,3-N-acetylglucosaminyltransferase 9)

Genes annotated directly: enables, IEA (18):
Ugt2b, A4galt, LOC134478834, Ugt2a3, Ugt2b1, Ugt2a1, Ugt2b34l1, Glt8d2, Ugt8, Ugt2b35, Ugt2b7, Glt8d1, Ugt2b34, Ugt2b15, Ugt2b37, Ugt1a9, A4gnt, ENSRNOG00000065137

Genes annotated directly: enables, IEA; IBA (7):
Ugt1a1, Ugt1a2, Ugt1a3, Ugt1a5, Ugt1a6a, Ugt1a7c, Ugt1a8

Further genes annotated to more specific terms (120):
Galnt16, Gcnt7, Galnt17, B4galnt3, B4galnt2, ENSRNOG00000069701, B3glct, Plod3, B3galt4, Has3, Mgat4a, Mgat3, Glt6d3, Hexa, Mgat4e, B3galt2, Abo3, Ext1, B3gat1, Gxylt2, B4galnt1, Extl2, Mgat2, Chsy1, Mfng,
Large1, Pigp, Abo, Chpf2, Poglut2, B3galt5, Gcnt3, Csgalnact1, Galnt6, Qtgal, B4galt5, Poglut3, Galnt1, Gys2, Mgat5b, Abo2, B3galt6, Poglut1, Galnt2, Mgat4b, Epm2a, B4galt6, Galnt11, Gcnt2, Alg13,
B4galt7, Has2, Chpf, Csgalnact2, Galnt18, Gyg1, Mgat4d, Mgat4f, B4galt1, B3galnt1, Galntl6, Ugcg, B3gat3, Hexb, Pomgnt2, Gcnt4, B4galt3, Galnt10, B4galnt4, Galnt7, Ggta1, Mgat5, Ext2, B3gat2, Galnt9,
Eogt, Ogt, Uggt2, Colgalt1, B3gnt5, Uggt1, Galnt3, Galnt13, B4gat1, B3gnt3, Extl3, Rfng, Galnt5, B4galt4, Pigq, Colgalt2, Rxylt1, Xylt1, B3galt1, B3gnt4, Chsy3, B3gnt2, Lalba, Has1, Galnt15,
Mgat1, Alg5, Lfng, Gys1, Galnt4, B4galt2, Galnt14, Piga, Xylt2, A3galt2, Gcnt1, Pomgnt1, Gxylt1, Extl1, Galnt12, Wdfy3, C1galt1, Large2, Xxylt1, Mgat4c

GO term: UDP-glycosyltransferase activity
Catalysis of the transfer of a glycosyl group from a UDP-sugar to a small hydrophobic molecule.
Identifier: GO:0008194
Parent terms: is a glycosyltransferase activity
Child terms with annotated genes: acetylglucosaminyltransferase activity (44); acetylgalactosaminyltransferase activity (33); glucuronosyltransferase activity (35); UDP-galactosyltransferase activity (28); UDP-glucosyltransferase activity (12); UDP-xylosyltransferase activity (10); hyaluronan synthase activity (3)
